ABLIM3 (Homo sapiens): relations recorded in MSigDB transcription factor motif sets

ABLIM3 has its expression controlled by FOXF2; FOXO1; FOXO4; MYOD1; PAX8; SOX9; SP1; TCF3; ZBTB14; ZBTB18; ZEB1.